endodeoxyribonuclease complex
Canis lupus familiaris, Gene Ontology annotations

A protein complex which is capable of endodeoxyribonuclease activity.

Identifier: GO:1905347
Parent terms: is a endonuclease complex
Child terms with annotated genes: Holliday junction resolvase complex (4)
Aspect: cellular component
Evidence codes: IBA biological aspect of ancestor; IEA electronic annotation

Genes annotated directly (2):
- MUS81 (MUS81 structure-specific endonuclease subunit): part of, IEA
- RAG1 (recombination activating 1): part of, IBA; IEA

Further genes annotated to more specific terms (3):
- A0A8I3P6F9
- EME1 (essential meiotic structure-specific endonuclease 1)
- SLX4 (SLX4 structure-specific endonuclease subunit)
